Curated Gene Ontology annotations of one organism
Evidence codes: EXP inferred from experiment

DNA (cytosine-5-)-methyltransferase activity (molecular function, GO:0003886)
- drmMII (Type II methyltransferase M.Bpa9945I): enables, EXP PMID:29085076

Organism: Bacillus paralicheniformis ATCC 9945a
